# defense response to tumor cell

Organism: Danio rerio
Source: Gene Ontology annotations
Aspect: biological process
Evidence codes: IEA electronic annotation

Reactions triggered in response to the presence of a tumor cell that act to protect the cell or organism.

Genes annotated directly (1):
- abi3a (ABI family, member 3a): involved in, IEA

Identifier: GO:0002357
Parent terms: is a response to tumor cell; is a defense response
